GW301888X
Homo sapiens, DSigDB

Evidence: kinase inhibitor profiling, GSK panel

Targets (1):
- ERBB4 (erb-b2 receptor tyrosine kinase 4): -1.08% of control activity at 0.1uM; 0.27% of control activity at 1uM
